Transcription factor: Ell3 (elongation factor RNA polymerase II-like 3)
Species: Mus musculus
Database: TFLink, small-scale evidence

Targets (3):
- Trp53 (transformation related protein 53): chromatin immunoprecipitation assay, inferred by curator [GTRD, TRRUST]; PMID 29087512, 22768269, 27924024
- Zeb1 (zinc finger E-box binding homeobox 1): inferred by curator [TRRUST]; PMID 29087512, 22768269
- Zeb2 (zinc finger E-box binding homeobox 2): inferred by curator [TRRUST]; PMID 29087512, 22768269
